# peptidoglycan recognition protein signaling pathway (GO:0061057)

Organism: Drosophila melanogaster
Source: FlyEnrichr library GO Biological Process GeneRIF
Set type: genes linked to the term through PubMed papers that mention both

Genes (10):
imd, PGRP-LA, PGRP-LC, PGRP-LE, PGRP-LF, PGRP-SD, Rel, Tl, TM9SF2, TM9SF4
